Factor: CG11906 (uncharacterized protein)
Species: Drosophila melanogaster
Database: ChIP-Atlas target genes
Method: ChIP-seq peaks within 1 kb of the transcription start site, averaged over public experiments; at most 1,000 genes are listed

Genes ranked by mean peak score (1000):
ave, Rpn6, mtSSB, TAF1C-like, MESK2, CG32939, CG18542, RhoGAP93B, eca, Hacl, p24-2, Unc-115b, CG5916, Mic26-27, Capr, kibra, Gp150, CG8613, Nrg, RpL32, CG7943, MED7, Cap-H2, Creld, mnb,
CG6788, His2B:CG33904, His2B:CG33898, His2B:CG33896, His2B:CG33894, His2B:CG33892, His2B:CG33890, His2B:CG33868, His2A:CG33865, His2A:CG33862, His2A:CG33850, His2A:CG33847, His2A:CG33844, His2A:CG33841, His2A:CG33838, His2A:CG33835, His2A:CG33832, His2A:CG33808, Snx27, CG11857, SCCRO4, Pex23, Dpit47, Adf1, CG1965,
CG1105, CG14441, CG14440, CG4502, pds5, Mppe, Epg5, stx, ras, XNP, CG5116, CG42488, CG17129, janB, janA, Sry-beta, Sry-alpha, osa, Pxt, CG31122, CG10864, Unc50, CG8043, CG11755, rngo,
Cdc50, mi, RabX1, His2B:CG33910, His2B:CG33908, His2B:CG33906, His2B:CG33902, His2B:CG33900, His2B:CG33888, His2B:CG33886, His2B:CG33884, His2B:CG33882, His2B:CG33880, His2B:CG33878, His2B:CG33876, His2B:CG33874, His2B:CG33872, His2B:CG33870, Prosalpha7, CG1671, PolA1, jagn, CG11964, Coq7, OstDelta,
CG14488, Vps36, Liprin-beta, pug, CG46459, CG14683, Pym, mth, Ptpmeg, eIF3c, CCHa1-R, Oatp30B, bun, Jwa, CG13692, CG11885, CG9641, CG3165, PGAP3, Hsepi, wmd, levy, CG4281, CG14054, nclb,
CG30016, CG30015, hdm, Ykt6, SMC1, Hsp68, PIG-C, Dpm2, CG12016, Flo2, CG32590, Grx5, PRL-1, EndoGI, CG9636, CG33722, CG18749, eIF3f1, CG5273, aurA, CG3281, fra, spin, Paip2, vimar,
CG30156, CG17002, Ndfip, Krn, CG7484, Rs1, CG30373, Usp47, DnaJ-1, Sf3b1, Nle, CG9215, CG8097, hts, CalpA, Mtch, Mkp, CG34140, RhoGAP68F, ND-SGDH, CaBP1, Zdhhc8, BCL7-like, Pep, Usp5,
Tango6, Nak, BtbVII, row, CG6325, CG5004, CG14657, Ube3a, CG7600, ORY, Pex10, CG12099, CG13096, pad, SF2, Tnpo-SR, Snapin, HemK2, Srp14, EloB, CG15362, CG15356, CG11030, CG4853, CG12163,
Dbp45A, CG13742, jvl, GC1, CG12213, Pvr, CG12096, Bap60, Pp2A-29B, CSN8, CG30349, CCT8, chk, CG45092, wake, loco, snama, rux, MCTS1, Sik3, prg, Agpat2, nsl1, gammaCOP, c(3)G,
Acyp2, Mcm5, Art1, alph, CG31041, eff, Hil, CG9945, CG18596, Spec2, RpL13A, Kyat, Dph4, Smurf, CG30105, Hsp110, Naa30A, CG11409, CG2924, CG1142, tHMG1, CCT1, CheA56a, CG30122, tej,
mRpL4, CG4440, CrebB, PpD3, CG12948, M6, Glg1, klar, BORCS6, nanos, CG11779, Lk, CG34039, Spt3, DCAF12, mRpL42, PIG-N, Wdr33, CG2182, Coa8, CG14818, RpS13, RpS2, udd, Cul4,
ATbp, gb, CG5815, sud1, PIG-S, CG11168, Sec23, MTA1-like, Ino80, Aptx, bigmax, Hmu, Kpc1, CG42542, FAM21, CG11180, mute, PIG-V, Spn, Pif1B, Pif1A, CCT7, btn, Efa6, Klp67A,
CG4452, Ubc7, SMC3, Atx2, Bka, Rab35, Mgat1, CG43308, RpS10b, mrn, CG12301, TTLL4A, dgrn, Sec20, CG5510, wgn, Plap, CG31922, Ubc6, Dpm3, CG42271, Spx, Rbcn-3A, CG3744, CG31381,
CG11089, PGAP5, NAT1, Pcif1, Su(var)2-HP2, Sec61beta, Tpr2, Mms19, Kat60, shi, CNBP, CG9849, Vps16A, TrpRS, CG4707, CG42361, CG42360, Chc, Rab21, Coa7, jigr1, cyst, Sf3a1, Irc, CG15118,
CG15111, drn, IntS4, Fibp, Deaf1, garz, CG8841, 312, Hsp70Ba, RpL26, CG3902, ssh, Nmnat, CG10347, ATP7, Nup358, Nipsnap, Atf-2, RpS30, Rab30, Caper, CG5757, CG5098, CG7650, rb,
CHOp24, Ptp61F, CG9175, l(3)73Ah, CG32163, U4-U6-60K, CG7564, Sec61alpha, Daxx, sov, IKKepsilon, CG31678, shtd, CG6299, CG6294, l(2)k01209, cnk, fax, Serinc, CG12118, CG4612, Brca2, Zip99C, CG34133, Ehbp1,
ArfGAP1, CG3760, CG30427, CG9135, ND-ASHI, Fum1, lost, eIF4E6, CG9853, CG1951, Atpalpha, sw, Sirt7, RpS28a, Mgat2, Axn, Nup153, CG9784, NiPp1, CG6805, Rab10, CG17068, dome, Ubqn, Regnase-1,
wfs1, Nup133, omd, flfl, RtcB, HDAC6, CG9114, Sumo, aux, CG31516, a10, Fit2, grsm, Spc25, elm, MED27, IntS8, Rab39, Pdp, Vps45, CG9393, spas, Miro, sau, CG15387,
hfw, Mur2B, CG3740, Tmem63, uno, boca, Vps13, Rpe, Taf7, EMC1, psidin, PIG-L, Vps15, CG8420, CG7457, CG46398, Lap1, Agps, su(w[a]), bic, CG17574, Syx5, CG5861, CG3732, mRpS17,
Nop60B, bocks, CG8312, Slbp, Rpn2, dUTPase, Art8, RpL18A, MESR4, mRpL17, Tudor-SN, CG34263, ewg, CG3777, Hcs, HDAC3, CG45100, Odj, Rga, Atu, asp, Sec3, CG8405, COX7B, Pde11,
CG15160, CkIalpha, CG8950, Mov10, nonC, Asator, Or9a, Neb-cGP, CG31493, smid, SMSr, mRpL39, brun, Prosbeta2, CG2614, Polr2J, CG15141, Cap-D2, Bub3, CG4622, CG11413, Cul5, Bicra, mbt, CG6761,
CG16711, GCS2beta, CG5131, Ptpa, CG9662, wapl, Rme-8, sordd1, mRF1, CG9426, fwe, CkIIalpha-i1, CG8149, Socs16D, su(sable), Dredd, PIG-U, CG13097, Usp7, TER94, Stt3B, CG11839, CG4610, rno, mri,
pix, Srp68, sra, His4:CG33909, His4:CG33905, His4:CG33903, His4:CG33901, His4:CG33889, His4:CG33887, His4:CG33885, His4:CG33883, His4:CG31611, His3:CG33866, His3:CG33863, His3:CG33860, His3:CG33857, His3:CG33854, His3:CG33851, His3:CG33848, His3:CG33845, His3:CG33842, His3:CG33839, His3:CG33836, His3:CG33833, His3:CG33815,
His3:CG33812, His3:CG33809, His3:CG33806, His3:CG33803, His3:CG31613, Bin1, foi, GstO1, gzl, Tfb1, Arc2, Trp1, CG9044, Hsp60A, lilli, NTPase, Sec24CD, ast, S, TAF1B, Invadolysin, CG42759, Vap33, sav, Ublcp1,
Rab19, Dci, CG2224, CDase, Sirt4, CG4119, scny, Ppat-Dpck, Usp1, HP4, CG8209, RanBPM, Papss, Xbp1, CG9406, Nsun5, CG42359, CG1407, CG12129, lectin-22C, Su(dx), rump, ms(3)K81, Rb97D, CG5500,
tyn, rut, fy, emb, COX7A, Arl2, Cdep, trio, SERCA, MCU, CG9205, kis, raskol, CG34409, stl, CycB, UQCR-14, CkIIbeta, CG14442, His3:CG33830, His3:CG33827, His3:CG33824, His3:CG33821, His3:CG33818, homer,
Liprin-alpha, Cep135, sut1, slv, CG9003, CG34228, Yip1d1, ckn, aPKC, Sac1, Psf1, CG32318, Polr1D, brat, eIF1A, Vps39, CG15412, Cubn2, CG14130, Idh3b, Desat1, CG46427, CG17207, CG5174, THADA,
Hers, Hsp83, CG14965, RpS7, Anp, Mapmodulin, msl-1, CG10336, THG, Rnmt, Tao, Bulli, CG10147, l(3)psg2, snf, Cdk7, hppy, ND-B14.5A, zf30C, sofe, Rrp40, Eno, CG2186, Apt1, RfC3,
cert, Scsalpha1, CG9776, CG14645, pon, Alms1a, tant, Jon65Ai, CG9444, Der-2, Nph, Nlp, nmo, Pop4, Spag1, Ttc19, Acn, RIOK2, GlnRS, CG15390, Atxn7, CG7289, EMC3, Dpy-30L1, Girdin,
MnM, CG11342, bcn92, Sar1, RNaseZ, CG12909, RtGEF, La, CG9427, CG8319, lqf, CG16952, Pop2, CG6928, CG14561, usp, CG4313, Actn, mthl2, TM9SF3, gudu, CG5149, Torsin, Cbp80, corolla,
ND-24, Lhr, Bap55, mxc, Larp7, tkv, cpb, Smg5, Ance, Rrp46, Irp-1B, pod1, C3G, Rtf1, CG32554, Tsr1, heph, CG2003, mgr, Irbp, Rpn10, Atg14, Tsp39D, vers, CG10038,
lmgB, lmgA, CG17834, unk, eIF3a, CG1074, CG30389, CG8321, Vps13D, CG10973, pan, Wdr92, Prestin, Hip1, RpS25, CG4820, RpS29, ecd, CG13806, inc, CG14795, Pi3K92E, Lrrk, TfIIFalpha, CG1024,
E2f1, CG1636, CG15343, side-VII, Pnn, CG11403, wcy, Vago, CG4949, CG2076, SkpA, Hmt4-20, Ggt-1, r2d2, Herp, z, boi, Iswi, CG33672, Mvk, fln, Nca, CG7646, mys, fs(1)h,
Cat, grau, CG9346, CG2247, CG1703, conv, Sps1, fab1, CG33981, ana2, MrgBP, Ggamma1, CG13751, Ccdc85, Ptp52F, Map205, Lis-1, Usp32, Rab8, viaf, PhKgamma, mib1, bdg, cactin, Pp4-19C,
CG4554, Atx-1, Top1, mam, RN-tre, Cortactin, BubR1, AnxB9, her, Trpgamma, cm, SP1029, sloth2, sloth1, Upf1, robo1, Ccm3, CG6136, CG8003, CG32066, STUB1, Alg9, mRpL47, Kdm3, CG8176,
KLHL18, GCC185, eRF1, Rbbp5, CG42788, Hira, P58IPK, bsf, Prtl99C, Ntf-2r, CG42592, Atg16, sced, geminin, Pax, CG13085, Alp12, CG2519, myo, ey, CG15073, beta-PheRS, Sbf, SmE, CG34132,
Cont, Rab6, Phae1, Vps29, Tfb4, Der-1, Cyp6u1, Ufsp1, epsilonCOP, KFase, HSPC300, CG3163, Sym, Madm, NSD, BOD1, mTerf5, Non3, Kap3, HDAC4, CG34348, CG15743, a6, CG10616, X11L,
RpL34a, Trmt61, hop, Tim8, mRpL37, Rbp1, Pi3K68D, okr, CG3558, Sema1a, CG8617, SmD3, Oda, Galphas, CG17712, CG17648, Cdk2, CG5114, wkd, Phm, Pask, scu, Swt1, barc, Aef1,
jar, CG7326, CG3609, Dora, Hmr, DNAlig1, DCP1, CG2124, spoon, Usp16-45, CG8578, ArgRS, Sod2, Arp53D, vig, BEAF-32, Tat, Shc, CG3548, ATPsynF, ncm, lolal, CG31106, Saysd1, CG10914,
AspRS-m, mre11, Ent1, Rubicon, Pfrx, Rab7, Meltrin, Epp, Spred, Actbeta, CG44774, Cf2, CG3008, CG42855, mask, chm, Spase22-23, Acp95EF, CG7115, ref(2)P, S6kII, Syb, Pex1, CG14270, CG10803
